Organism: Mus musculus
Source: Gene Ontology annotations
Aspect: biological process
Evidence codes: IBA biological aspect of ancestor; IDA direct assay; IEA electronic annotation; IMP mutant phenotype; ISO sequence orthology; ISS sequence or structural similarity

Genes annotated directly (10):
- Ticam2 (TIR domain containing adaptor molecule 2): involved in, ISS; ISO
- Lyn (Lyn proto-oncogene, Src family tyrosine kinase): involved in, ISO
- Hmgb1 (high mobility group box 1): involved in, IDA PMID:16267105
- Peli1 (pellino 1): acts upstream of or within, IMP PMID:19734906
- Ifi35 (interferon-induced protein 35): involved in, ISS; IEA; ISO
- Ptpn22 (protein tyrosine phosphatase, non-receptor type 22 (lymphoid)): involved in, IMP (occurs in bone marrow macrophage; occurs in myeloid dendritic cell; occurs in liver) PMID:23871208; ISO
- Tirap (toll-interleukin 1 receptor (TIR) domain-containing adaptor protein): involved in, ISS; ISO
- Wdfy1 (WD repeat and FYVE domain containing 1): involved in, IMP PMID:25736436; IBA; IEA; ISO
- Ninj1 (ninjurin 1): involved in, IDA PMID:25860173
- Cd14 (CD14 antigen): involved in, IMP PMID:24380872

Genes annotated directly: involved in, IEA; ISO (6):
Cd36, F2rl1, Lbp, Ltf, Nr1h3, Znrf1

GO term: positive regulation of toll-like receptor 4 signaling pathway
Any process that activates or increases the frequency, rate, or extent of toll-like receptor 4 signaling pathway.
Identifier: GO:0034145
Synonyms: positive regulation of TLR4 signaling pathway; positive regulation of toll-like receptor 4 signalling pathway
Parent terms: is a regulation of toll-like receptor 4 signaling pathway; is a positive regulation of pattern recognition receptor signaling pathway
Regulates: positively regulates toll-like receptor 4 signaling pathway
